# regulation of inflorescence meristem growth

Organism: Arabidopsis thaliana
Source: Gene Ontology annotations
Aspect: biological process
Evidence codes: IBA biological aspect of ancestor; IMP mutant phenotype

Any process involved in maintaining the size and shape of an inflorescence meristem.

Genes annotated directly (3):
- AMP1 (Peptidase M28 family protein): involved in, IMP PMID:21434423
- ULT2 (Developmental regulator, ULTRAPETALA): involved in, IBA
- ULT1 (Developmental regulator, ULTRAPETALA): acts upstream of or within, IMP PMID:11262233 | involved in, IBA

Identifier: GO:0010081
Synonyms: regulation of inflorescence meristem size
Parent terms: is a regulation of meristem growth; is a regulation of reproductive process
Regulates: regulates inflorescence meristem growth
